GO term: K11-linked deubiquitinase activity
Species: Homo sapiens
Database: Gene Ontology annotations
Description: Hydrolysis of a ubiquitin unit from a ubiquitinated protein linked via the Lys11 residue of ubiquitin.
Identifier: GO:0180017
Parent terms: is a deubiquitinase activity
Aspect: molecular function
Evidence codes: IDA direct assay

Genes annotated directly (1):
- USP9X (ubiquitin specific peptidase 9 X-linked): enables, IDA PMID:30914461
